Organism: Homo sapiens
Source: Harmonizome dataset PFOCR Pathway Figure Associations 2024
Set type: pathway
Association: protein-pathway associations extracted from figures in published literature
Measurement: association by literature curation

Genes (10):
- SMAD3 (SMAD family member 3)
- SMAD4 (SMAD family member 4)
- SMAD7 (SMAD family member 7)
- FOS (Fos proto-oncogene, AP-1 transcription factor subunit)
- ERF (ETS2 repressor factor)
- SMAD6 (SMAD family member 6)
- MYC (MYC proto-oncogene, bHLH transcription factor)
- BAD (BCL2 associated agonist of cell death)
- PTEN (phosphatase and tensin homolog)
- SMAD2 (SMAD family member 2)

Gene set: PMC3062054__F2
Roles for Growth Factors in Cancer Progression (Pathway Figure Optical Character Recognition, )
Study: PMC3062054
Link: https://pfocr.wikipathways.org/figures/PMC3062054__F2.html
